GO term: MAP kinase kinase kinase activity
Species: Saccharomyces cerevisiae S288C
Database: Gene Ontology annotations
Description: Catalysis of the phosphorylation and activation of a MAP kinase kinase; each MAP kinase kinase can be phosphorylated by any of several MAP kinase kinase kinases.
Identifier: GO:0004709
Synonyms: MAPK/ERK kinase kinase activity; MEKK activity
Parent terms: is a protein serine/threonine kinase activity
Aspect: molecular function
Evidence codes: IDA direct assay; IEA electronic annotation; IMP mutant phenotype; ISS sequence or structural similarity

Genes annotated directly (4):
- BCK1 (mitogen-activated protein kinase kinase kinase BCK1): enables, IMP PMID:11283616
- SSK2 (mitogen-activated protein kinase kinase kinase SSK2): enables, IDA (has input PBS2) PMID:9482735; IDA (part of cellular hyperosmotic response; has input SSK2) PMID:9482735; IEA
- SSK22 (mitogen-activated protein kinase kinase kinase SSK22): enables, IEA; ISS PMID:7624781
- STE11 (mitogen-activated protein kinase kinase kinase STE11): enables, IDA PMID:8159759; IEA
